Gene set: keratocyte
Species: Homo sapiens
Database: Harmonizome dataset TISSUES Text-mining Tissue Protein Expression Evidence Scores
Description: The fibroblastic stromal cell of the cornea. Keratocytes produce keratan-sulfate proteoglycans (KSPG), lumican and keratocan to form and sustain proper collagen interfibrillar spacing and fibril diameter of the cornea. (BRENDA Tissue and Enzyme Source Ontology, BTO_0005170)
Set type: tissue
Association: protein-tissue associations from automated text-mining of biomedical literature
Measurement: association by text-mining

Genes (202):
KERA LUM CHST6 ALDH3A1 VSX1 KRT3 FN1 B3GNT7 TGFB1 KRT12 ALDH1A1 OGN FGF7 HCK RNGTT TC2N TGFBI ZNF692 MMP2 DCN FGF2 IL1A STAP2 CYYR1 COL8A2
TNC CD34 MMP9 TKT THBS1 BGN SH3BP4 TGFB2 DNTT KLF16 GLB1 THBS3 FBN1 GJA1 RDH16 KRT24 MAPDA MYO6 TRDMT1 SBK1 PDGFB DYNLT4 MMP14 FGF1 NID2
KLF12 MMP1 SIX2 SFN VCL TNFAIP6 PXN AQP5 IDUA THBS4 MATN4 TIMP1 TNF FMOD TIMP2 IRAG2 EPHB1 CHST1 GSN SMAD2 ICAM1 DHRS4 IRAG1 PAX6 DPP7
TGFB3 ELF2 ITGB1 ARSB COL4A1 CTSF KLF13 VDAC3 ACVR1 SMAD7 PPM1A ALDH7A1 COL4A3 KLF3 BMP3 ANXA8 ACVR2A SACS KLF8 MMP10 KLF7 C12orf57 GUSB DHX9 COL13A1
ZEB1 KLF6 ACVR1B GJB5 ARSD MATN2 COL4A4 ANXA5 S100A4 ABCG2 CXCL5 SLC4A11 SON TIMP3 CXCL8 EFNB1 PDLIM1 ITGAM ARSL TAS1R1 MMP3 KRT14 KLF11 THY1 BMP7
EFS ACTR2 GJA4 MBTPS2 PRDX6 SEBOX MMP7 EPHB6 NTN4 HBA1 TFIP11 AQP1 UBIAD1 TJP1 CDKN2A RERE HBA2 MMP25 CD68 AGTR1 CHAD YWHAG CLCN2 GGT1 COL7A1
HLA-A COL4A2 USF1 FASLG IL6 ENPEP VDAC2 DSG3 HEYL SEMA3C ATP1A4 INS BAX IGF1 HAS2 DPP9 CCN2 CCL2 PLG MAD2L2 ALDH1B1 TFEB ALDH2 EPHA1 HAS1
ANPEP CTNS SEMA7A IL1B FBLIM1 ELAVL1 TWIST2 VEGFA NTRK3 BMP4 BMPR2 TGM1 TNXA TNXB ELF5 CASP3 KIN PTPRF CCNG1 LTBP1 EFNA2 SMAD4 DSP CCL11 HSH2D
YWHAB ITGA1
